Gene list: STAU2-AS1
Species: Homo sapiens
Database: Enrichr library lncHUB lncRNA Co-Expression
Set type: genes whose expression correlates most with the named gene across public RNA-seq samples
Resource: https://amp.pharm.mssm.edu/lnchub/

Genes (100):
- SLC25A10 (solute carrier family 25 member 10)
- SPRY3 (sprouty RTK signaling antagonist 3)
- RDH10 (retinol dehydrogenase 10)
- CDK16 (cyclin dependent kinase 16)
- RNF183 (ring finger protein 183)
- GJA9 (gap junction protein alpha 9)
- PDE7A (phosphodiesterase 7A)
- HMGB3 (high mobility group box 3)
- LSM12 (LSM12 homolog)
- SPDYE16 (speedy/RINGO cell cycle regulator family member E16)
- DPY30 (dpy-30 histone methyltransferase complex regulatory subunit)
- ZDHHC16 (zDHHC palmitoyltransferase 16)
- PHACTR4 (phosphatase and actin regulator 4)
- PLPP2 (phospholipid phosphatase 2)
- HDGF (heparin binding growth factor)
- UNC93B1 (unc-93B1 regulator of TLR signaling)
- DCLRE1C (DNA cross-link repair 1C)
- TIGD2 (tigger transposable element derived 2)
- POLR2H (RNA polymerase II, I and III subunit H)
- SAMD1 (sterile alpha motif domain containing 1)
- SIX4 (SIX homeobox 4)
- SRD5A3 (steroid 5 alpha-reductase 3)
- CXCL17 (C-X-C motif chemokine ligand 17)
- CFAP47 (cilia and flagella associated protein 47)
- MEMO1 (mediator of cell motility 1)
- PSMB2 (proteasome 20S subunit beta 2)
- INTS8 (integrator complex subunit 8)
- PIAS3 (protein inhibitor of activated STAT 3)
- NUDT17 (nudix hydrolase 17)
- SNRPA1 (small nuclear ribonucleoprotein polypeptide A')
- E2F5 (E2F transcription factor 5)
- ALG3 (ALG3 alpha-1,3- mannosyltransferase)
- C1orf159 (chromosome 1 open reading frame 159)
- AQP5 (aquaporin 5)
- NRDE2 (NRDE-2, necessary for RNA interference, domain containing)
- KRTCAP3 (keratinocyte associated protein 3)
- CITED4 (Cbp/p300 interacting transactivator with ED-rich tail 4)
- DLX5 (distal-less homeobox 5)
- GPCPD1 (glycerophosphocholine phosphodiesterase 1)
- ZC3H3 (zinc finger CCCH-type containing 3)
- KDF1 (keratinocyte differentiation factor 1)
- ELOC (elongin C)
- ZNF280C (zinc finger protein 280C)
- TMPRSS13 (transmembrane serine protease 13)
- ABRACL (ABRA C-terminal like)
- ERICH2 (glutamate rich 2)
- SOX17 (SRY-box transcription factor 17)
- SLC50A1 (solute carrier family 50 member 1)
- RIBC2 (RIB43A domain with coiled-coils 2)
- RCC1 (regulator of chromosome condensation 1)
- GPHRA (golgi pH regulator A)
- ASRGL1 (asparaginase and isoaspartyl peptidase 1)
- RBIS (ribosomal biogenesis factor)
- SF3B4 (splicing factor 3b subunit 4)
- PLEKHG7 (pleckstrin homology and RhoGEF domain containing G7)
- H3-3A (H3.3 histone A)
- EFNA4 (ephrin A4)
- RPP38 (ribonuclease P/MRP subunit p38)
- HOXB5 (homeobox B5)
- ARHGEF19 (Rho guanine nucleotide exchange factor 19)
- SFT2D2 (SFT2 domain containing 2)
- TSLIG1 (tRNA splicing ligase complex subunit 1)
- GPHRB (golgi pH regulator B)
- STAU2 (staufen double-stranded RNA binding protein 2)
- WFDC2 (WAP four-disulfide core domain 2)
- RAD54B (RAD54 homolog B)
- IFI27 (interferon alpha inducible protein 27)
- SLC22A16 (solute carrier family 22 member 16)
- ANP32E (acidic nuclear phosphoprotein 32 family member E)
- FLAD1 (flavin adenine dinucleotide synthetase 1)
- PAPOLA (poly(A) polymerase alpha)
- SEM1 (SEM1 26S proteasome subunit)
- IDO2 (indoleamine 2,3-dioxygenase 2)
- C2orf68 (chromosome 2 open reading frame 68)
- MECOM (MDS1 and EVI1 complex locus)
- SSR2 (signal sequence receptor subunit 2)
- DLX6 (distal-less homeobox 6)
- PSMC1 (proteasome 26S subunit, ATPase 1)
- IQANK1 (IQ motif and ankyrin repeat containing 1)
- AKR1E2 (aldo-keto reductase family 1 member E2)
- ADAM15 (ADAM metallopeptidase domain 15)
- EYA2 (EYA transcriptional coactivator and phosphatase 2)
- TEAD2 (TEA domain transcription factor 2)
- ZNF695 (zinc finger protein 695)
- TBX19 (T-box transcription factor 19)
- IFNA10 (interferon alpha 10)
- ATP6V1C2 (ATPase H+ transporting V1 subunit C2)
- MDK (midkine)
- OR1Q1 (olfactory receptor family 1 subfamily Q member 1)
- LARP4B (La ribonucleoprotein 4B)
- DYNLT1 (dynein light chain Tctex-type 1)
- MAGIX (MAGI family member, X-linked)
- TALDO1 (transaldolase 1)
- KRTCAP2 (keratinocyte associated protein 2)
- CNOT11 (CCR4-NOT transcription complex subunit 11)
- CP (ceruloplasmin)
- TIMCC (TIM double twin CX3C motif chaperone)
- LARGE2 (LARGE xylosyl- and glucuronyltransferase 2)
- TOMM40 (translocase of outer mitochondrial membrane 40)
- ZNF670-ZNF695 (ZNF670-ZNF695 readthrough (NMD candidate))
